Disease: aromatase excess syndrome
Species: Xenopus laevis
Database: Alliance of Genome Resources disease annotations
Description: A reproductive system disease characterized by increased extraglandular aromatization of steroids resulting in heterosexual precocity in males and isosexual precocity in females, and has material basis in autosomal dominant inheritance of fusion of the aromatase gene (CYP19A1) with various partners, brought about by translocations and resulting in gain of function of the CYP19A1 gene.
Identifier: DOID:0090122
Synonyms: AEXS; aromatase deficiency; familial gynecomastia; familial gynecomastia, due to increased aromatase activity; familial hyperestrogenism; female pseudohermaphroditism due to placental aromatase deficiency
Parent terms: is a gynecomastia; is a reproductive system disease; is a inherited metabolic disorder
Evidence codes: IEA electronic annotation

Associated genes (1):
- cyp19a1.L (cytochrome P450 family 19 subfamily A member 1 L homeolog): implicated via orthology, IEA based on CYP19A1 (Hsa)
